Organism: Homo sapiens
Source: ChEA3 tissue library, urinary
Content: genes co-expressed with the factor in samples of this tissue

Co-expressed genes (300):
ENPP3, COL23A1, RP5-1120P11.4, COXFA4L2, VEGFA, IGLV3-12, HCG4P8, SEMA5B, HSF4, HILPDA, EGLN3, KISS1R, CDK18, CA9, PRIMA1, FBXO17, KRT223P, PHKA2, RCBTB2, NDRG1, LTO1P1, LGI4, IGLV3-7, LL22NC03-24A12.9, RTP2,
KRTAP17-1, OACYLP, DEPP1, MCHR1, AC093063.2, FRZB, BIRC7, FATE1, SLC6A3, RP11-170L3.7, KRABD3, PLVAP, FZD1, RP11-652G5.2, CIB4, KBTBD11, MICG, BSPH1, PPFIA4, SORCS3, RP11-155G14.5, CDH22, AEBP1, TRAV25, TRAV30,
ZHX2, BP-2171C21.5, ARRDC2, FXYD1, RP11-255M6.1, BNIP3, DDIT4, HLA-P, KCNA1, HLA-DQB1, UBTFL6, CTDSP2, CTDSP1, BNIP3L, GPNMB, ADSS1, FAM149A, RP11-503I22.2, SARAF, CES4A, SPRY1, AP000867.14, ENPP2, GRIK3, ENO2,
OBSL1, TSPAN9, SPAG4, LL22NC03-84E4.13, CD74, TLR3, ALDOC, FIBIN, AL162151.3, SULT1C4, C1QL4, KRTAP5-14P, KSR1, FGF11, SCN4B, IFT140, BNIP3P19, SLC27A3, TRIM63, CTSLP6, PERM1, NPTX2, RTL5, RP11-309L24.4, PCDHB15,
EFS, MTMR11, AP000445.1, FOXJ3, MT3, SLC17A3, ADCY8, TSHZ1, NOTCH3, CALCOCO1, BIVM, TSPOAP1, SLC22A17, NR2F2, KNDC1, NOP53, DYNC2I1, EVL, GAL3ST1, FAM106C, HABP2, TPPP, ARHGEF17, BCL2, DPP6,
SMO, DCAF5, RGL2, F5, KCNE3, LL22NC03-84E4.11, UNC5B, NR2F1, TRIB2, AC007325.2, HEYL, TPT1, CLSTN3, LTBP3, PBX2, HLA-G, ZNF467, PCDHGC3, ACCS, AC138969.4, CNDP2, TMEM94, SPPL3, HIPK2, TBC1D9B,
EBF4, MYO15B, IL34, VEGFB, TMEM273, SHC2, KCP, HNRNPUL2, PAX2, CD68, FTH1P22, COL27A1, GRAMD4, ROR2, MATCAP1, UBE2V1P3, TNS2, IRX3, APBB3, HRH2, BTN3A3, RP11-735A19.3, ERCC5, HCG4P11, NYNRIN,
SPOCK2, LRRC75B, TNFRSF14, RPL7P46, FLOT1, VAMP2, HGSNAT, PIP4K2B, PKDCC, NR1H4, CRHR1, FHIP1B, RP4-669P10.19, PTMS, SEPTIN5, HLA-E, XXBAC-BPG170G13.31, RUSF1, ZSCAN18, MXD4, RING1, TRAV26-2, RP1-161N10.1, HOXC10, ULK1,
BTBD2, VCAM1, IGLV3-10, EFEMP2, GABBR1, EFNB1, KLHL22, CDH20, TMEM91, PCDHB14, SLC17A2, KLHDC10, SPSB3, UBQLNL, PER1, PTP4A3, MBD6, DUSP26, ARHGEF40, DDX41, PCED1A, GUCY1A1, NAB2, ARAP1, ZBED3,
ADM, CCN4, AUTS2, RNLS, HDAC6, AHDC1, CUL7, ADD1, NCAM1, TENM4, SH3BP2, RARA, OCM, RP11-347C18.4, ADAMTS15, SSBP3, ZNF618, PCDHB3, FKBP9, SLC12A7, TRIL, PCDHB12, TSPAN12, SCN1B, NCF1B,
CALCR, NEO1, FBN3, WASH2P, CXCL9, RAB40C, CKMT2, CX3CL1, NCK2, PNMA8B, TSC22D3, ZNF362, LRRC4B, DAB2IP, ODF1, FAM53B, PGAP3, TMEM198B, WT1, DTX3, FHIP2B, DNM1P50, RNF145, SNX33, NKAIN4,
NRXN2, CES3, ADGRA2, PPP1R3C, PCDHGB2, DNALI1, SIX5, LRRK2, NFATC4, KAT5, AC007326.9, UBE2L6, PDGFRB, OLFM5P, APPL2, ZNF219, ATN1, LL22NC03-24A12.8, APLNR, DPY19L2, PRSS50, CIMAP1B, METTL9, FAM193B, NOL3

Transcription factor: ZNF395 (zinc finger protein 395)
